Organism: Homo sapiens
Source: miEAA, miRTarBase mature

microRNAs (118):
hsa-let-7c-3p hsa-miR-105-5p hsa-miR-106a-5p hsa-miR-106b-5p hsa-miR-124-3p hsa-miR-1243 hsa-miR-1264 hsa-miR-1275 hsa-miR-1295b-3p hsa-miR-1305 hsa-miR-130b-3p hsa-miR-130b-5p hsa-miR-136-3p hsa-miR-155-5p hsa-miR-17-5p hsa-miR-182-5p hsa-miR-203a-3p hsa-miR-20a-5p hsa-miR-20b-5p hsa-miR-298 hsa-miR-29c-3p hsa-miR-302c-3p hsa-miR-30b-5p hsa-miR-3135a hsa-miR-3148
hsa-miR-335-5p hsa-miR-361-5p hsa-miR-3658 hsa-miR-3671 hsa-miR-3688-5p hsa-miR-369-3p hsa-miR-3714 hsa-miR-3910 hsa-miR-3973 hsa-miR-4264 hsa-miR-4470 hsa-miR-4473 hsa-miR-448 hsa-miR-4525 hsa-miR-4639-3p hsa-miR-4652-3p hsa-miR-4665-5p hsa-miR-4668-5p hsa-miR-4723-5p hsa-miR-4735-5p hsa-miR-4743-3p hsa-miR-4753-3p hsa-miR-4760-3p hsa-miR-4764-5p hsa-miR-4768-5p
hsa-miR-4797-3p hsa-miR-489-3p hsa-miR-5003-3p hsa-miR-5010-5p hsa-miR-506-3p hsa-miR-519a-3p hsa-miR-519b-3p hsa-miR-519c-3p hsa-miR-519d-3p hsa-miR-520d-5p hsa-miR-520f-3p hsa-miR-524-5p hsa-miR-526b-3p hsa-miR-548a-5p hsa-miR-548ab hsa-miR-548ad-5p hsa-miR-548ae-5p hsa-miR-548ak hsa-miR-548am-5p hsa-miR-548ap-5p hsa-miR-548aq-5p hsa-miR-548ar-5p hsa-miR-548as-5p hsa-miR-548au-5p hsa-miR-548ay-5p
hsa-miR-548az-5p hsa-miR-548b-5p hsa-miR-548bb-5p hsa-miR-548c-5p hsa-miR-548d-5p hsa-miR-548h-5p hsa-miR-548i hsa-miR-548j-5p hsa-miR-548o-5p hsa-miR-548t-5p hsa-miR-548w hsa-miR-548y hsa-miR-5580-3p hsa-miR-5584-5p hsa-miR-5586-5p hsa-miR-559 hsa-miR-5680 hsa-miR-5698 hsa-miR-5700 hsa-miR-607 hsa-miR-6080 hsa-miR-6083 hsa-miR-622 hsa-miR-625-5p hsa-miR-627-3p
hsa-miR-630 hsa-miR-635 hsa-miR-6505-5p hsa-miR-6512-3p hsa-miR-6720-5p hsa-miR-6751-5p hsa-miR-6774-5p hsa-miR-6794-3p hsa-miR-6803-5p hsa-miR-6809-3p hsa-miR-6832-3p hsa-miR-6833-3p hsa-miR-6849-3p hsa-miR-6870-5p hsa-miR-7109-5p hsa-miR-7111-5p hsa-miR-7853-5p hsa-miR-93-5p

microRNA set: KLHL28
